# cementum mineralization

Organism: Macaca mulatta
Source: Gene Ontology annotations
Aspect: biological process
Evidence codes: IEA electronic annotation

The process in which calcium salts, mainly carbonated hydroxyapatite, are deposited into the initial acellular cementum.

Genes annotated directly (1):
- ANKH (ANKH inorganic pyrophosphate transport regulator): involved in, IEA

Identifier: GO:0071529
Parent terms: is a tooth mineralization
